Organism: Candida albicans SC5314
Source: Candida Genome Database phenotype annotations

Genes whose perturbation gives this phenotype (1):
- CBF1 (Cbf1p): null, homozygous diploid, classical genetics PMID:14659878

Phenotype: auxotrophy (cysteine)
Parent terms: is a auxotrophy
